Set: organism oxidative stress response hypersensitive WBPhenotype:0001621
Species: Caenorhabditis elegans
Database: WormEnrichr library RNAi Phenotypes WormBase 2018
Set type: genes associated with a phenotype

Genes (32):
- clec-178 (C-type lectin domain-containing protein)
- ctl-1 (Catalase-2)
- ctl-2 (Peroxisomal catalase 1)
- ctl-3 (Catalase)
- cup-4 (Acetylcholine receptor-like protein cup-4)
- cyp-14A1 (CYtochrome P450 family)
- cyp-14A2 (CYtochrome P450 family)
- cyp-14A3 (CYtochrome P450 family)
- cyp-14A5 (CYtochrome P450 family)
- daf-16 (Forkhead box protein O)
- egl-30 (Guanine nucleotide-binding protein subunit alpha)
- egl-8 (1-phosphatidylinositol 4,5-bisphosphate phosphodiesterase;1-phosphatidylinositol 4,5-bisphosphate phosphodiesterase beta egl-8;Phosphoinositide phospholipase C)
- F15E6.6 (Xanthine dehydrogenase)
- F17A9.4 (NADH:flavin oxidoreductase/NADH oxidase N-terminal domain-containing protein)
- fmo-4 (Flavin-containing monooxygenase)
- ftn-1 (Ferritin)
- gad-3 (putative aldehyde oxidase gad-3)
- gst-4 (Glutathione S-transferase 4)
- gsto-1 (Glutathione transferase omega-1)
- klo-1 (Glycoside hydrolase family 1 protein)
- klo-2 (Glycoside hydrolase family 1 protein)
- nlp-7 (Neuropeptide-like protein 7)
- nnt-1 (NAD(P) transhydrogenase, mitochondrial)
- npr-35 (G-protein coupled receptors family 1 profile domain-containing protein)
- osgn-1 (FAD/NAD(P)-binding domain-containing protein;Oxidative stress induced growth inhibitor homolog osgn-1;Pyr_redox_2 domain-containing protein)
- rotr-1 (Nbl1_Borealin_N domain-containing protein)
- sdhb-1 (Succinate dehydrogenase)
- sek-1 (Dual specificity mitogen-activated protein kinase kinase sek-1)
- skn-1 (BZIP domain-containing protein;Protein skinhead-1)
- smk-1 (Serine/threonine-protein phosphatase 4 regulatory subunit 3-like central domain-containing protein)
- Y57E12AL.6 (uncharacterized protein)
- Y57G11C.3 (Putative 6-phosphogluconolactonase)
